GO term: sister chromatid biorientation
Species: Macaca mulatta
Database: Gene Ontology annotations
Description: The cell cycle process in which sister chromatids establish stable attachments to microtubules emanating from opposite spindle poles.
Identifier: GO:0031134
Synonyms: chromosome biorientation; sister kinetochore biorientation
Parent terms: is a attachment of spindle microtubules to kinetochore; part of sister chromatid segregation
Child terms with annotated genes: mitotic sister chromatid biorientation (2)
Aspect: biological process
Evidence codes: IBA biological aspect of ancestor; IEA electronic annotation

Genes annotated directly (2):
- CHAMP1 (chromosome alignment maintaining phosphoprotein 1): involved in, IBA; IEA
- RB1 (RB transcriptional corepressor 1): involved in, IEA

Further genes annotated to more specific terms (2):
AURKB BOD1
